GO term: glucosylceramide biosynthetic process
Species: Candida tropicalis MYA-3404
Database: Gene Ontology annotations
Description: The chemical reactions and pathways resulting in the formation of glucosylceramides, any compound composed of a ceramide backbone covalently linked to a glucose. The glucose can be further elongated with the sequential addition of various carbohydrate units.
Identifier: GO:0006679
Synonyms: glucosylceramide anabolism; glucosylceramide biosynthesis; glucosylceramide formation; glucosylceramide synthesis
Parent terms: is a glucosylceramide metabolic process; is a glycosphingolipid biosynthetic process; is a ceramide biosynthetic process
Aspect: biological process
Evidence codes: IEA electronic annotation

Genes annotated directly (3):
- HSX11 (Hsx11p): acts upstream of or within, IEA
- MTS1 (Mts1p): acts upstream of or within, IEA
- SLD1 (Sld1p): acts upstream of or within, IEA
